Set: adrenal gland development
Species: Danio rerio
Database: FishEnrichr library Phenotype GeneRIF Predicted zscore
Set type: genes predicted for the term from their co-expression with genes already linked to it

Genes (61):
- piwil1 (piwi-like RNA-mediated gene silencing 1)
- epcam (epithelial cell adhesion molecule)
- dazl (deleted in azoospermia like)
- ncapd2 (non-SMC condensin I complex, subunit D2)
- cc2d2a (coiled-coil and C2 domain containing 2A)
- gsdf (gonadal somatic cell derived factor)
- fgf5 (fibroblast growth factor 5)
- prmt6 (protein arginine methyltransferase 6)
- ca15b (carbonic anhydrase 15b)
- prok2 (prokineticin 2)
- lnx2b (ligand of numb-protein X 2b)
- cyp11a1.2 (cytochrome P450 family 11 subfamily A member 1, tandem duplicate 2)
- sox19b (SRY-box transcription factor 19b)
- kif7 (kinesin family member 7)
- irag2 (inositol 1,4,5-triphosphate receptor associated 2)
- cpap (centrosome assembly and centriole elongation protein)
- slc25a25a (solute carrier family 25 member 25a)
- jmjd6 (jumonji domain containing 6, arginine demethylase and lysine hydroxylase)
- caprin2 (caprin family member 2)
- bmp15 (bone morphogenetic protein 15)
- bmb (brambleberry)
- pth1a (parathyroid hormone 1a)
- plk1 (polo-like kinase 1 (Drosophila))
- kcnip3b (potassium voltage-gated channel interacting protein 3b)
- fgf23 (fibroblast growth factor 23)
- cyp19a1a (cytochrome P450 family 19 subfamily A member 1a)
- sass6 (SAS-6 centriolar assembly protein)
- mid1ip1l (MID1 interacting protein 1, like)
- amh (anti-Mullerian hormone)
- nphs1 (NPHS1 adhesion molecule, nephrin)
- pak4 (p21 protein (Cdc42/Rac)-activated kinase 4)
- urb2 (URB2 ribosome biogenesis homolog)
- cyp11c1 (cytochrome P450, family 11, subfamily C, polypeptide 1)
- elavl2 (ELAV like RNA binding protein 2)
- dmrt1 (doublesex and mab-3 related transcription factor 1)
- tnni1a (troponin I type 1a (skeletal, slow))
- ifng1r (interferon gamma related)
- kif11 (kinesin family member 11)
- buc (bucky ball)
- mkks (MKKS centrosomal shuttling protein)
- dnaaf11 (dynein axonemal assembly factor 11)
- aicda (activation induced cytidine deaminase)
- fdx1b (ferredoxin 1b)
- mylipa (myosin regulatory light chain interacting protein a)
- kiss2 (kisspeptin 2)
- pth4 (parathyroid hormone 4)
- tnpo2a (transportin 2a)
- ahctf1 (AT-hook containing transcription factor 1)
- wnt8a (wingless-type MMTV integration site family, member 8a)
- cnp (2',3'-cyclic nucleotide 3' phosphodiesterase)
- nus1 (NUS1 dehydrodolichyl diphosphate synthase subunit)
- cyp21a2 (cytochrome P450 family 21 subfamily A member 2)
- top2a (DNA topoisomerase II alpha)
- aurka (aurora kinase A)
- dnmt1 (DNA methyltransferase 1)
- dtl (denticleless E3 ubiquitin protein ligase adapter)
- hmmr (hyaluronan mediated motility receptor)
- aspm (assembly factor for spindle microtubules)
- racgap1 (Rac GTPase activating protein 1)
- pgr (progesterone receptor)
- mespba (mesoderm posterior ba)
